GO0060170 cilium membrane
Mus musculus, miEAA, miRWalk GO mature

microRNAs (10):
- mmu-miR-15a-5p
- mmu-miR-17-5p
- mmu-miR-223-3p
- mmu-miR-26a-5p
- mmu-miR-297a-5p
- mmu-miR-324-3p
- mmu-miR-340-5p
- mmu-miR-451a
- mmu-miR-758-3p
- mmu-miR-9-5p
